Organism: Danio rerio
Source: Alliance of Genome Resources curated wild-type expression
Aspect: zebrafish anatomy

Genes expressed here (4):
- adgrg6 (adhesion G protein-coupled receptor G6): (Larval:Protruding-mouth, RNA in situ) PMID:24067352
- clrn1 (clarin 1): (Larval:Days 7-13, RNA in situ) PMID:24045267
- sox2 (SRY-box transcription factor 2): (Hatching:Long-pec, RNA in situ) PMID:20025865
- atf5b (activating transcription factor 5b): (Hatching:Long-pec, RNA in situ) PMID:32663618; (Larval:Day 5, RNA in situ) PMID:32663618; 1 more

Structure: auditory epithelial support cell
A non-sensory cell that extends from the basement membrane to the apical surface of the auditory epithelium and provides support for auditory hair cells.
Identifier: ZFA:0005244
Synonyms: auditory support cell
Parent terms: is a cell
